Organism: Macaca mulatta
Source: Gene Ontology annotations
Aspect: molecular function
Evidence codes: IBA biological aspect of ancestor; IEA electronic annotation

Genes annotated directly (2):
- AS3MT: enables, IBA; IEA
- HEMK2: enables, IEA

GO term: arsenite methyltransferase activity
Catalysis of the reaction: S-adenosyl-L-methionine + arsenite = S-adenosyl-L-homocysteine + methylarsonate.
Identifier: GO:0030791
Parent terms: is a S-adenosylmethionine-dependent methyltransferase activity
